microRNA set: NONMMUG003469
Species: Mus musculus
Database: miEAA, NPInter precursor

microRNAs (2):
mmu-mir-421 mmu-mir-455
